GO term: positive regulation of gene expression (part 2 of 2)
Species: Homo sapiens
Database: Gene Ontology annotations
Description: Any process that increases the frequency, rate or extent of gene expression. Gene expression is the process in which a gene's coding sequence is converted into a mature gene product (protein or RNA).
Identifier: GO:0010628
Parent terms: is a regulation of gene expression; is a positive regulation of macromolecule biosynthetic process
Regulates: positively regulates gene expression
Child terms with annotated genes: positive regulation of cytokine production (506); positive regulation of production of molecular mediator of immune response (115); negative regulation of heterochromatin formation (10); positive regulation of RNA splicing (32); positive regulation of translation (139); negative regulation of post-transcriptional gene silencing (18); negative regulation of gene silencing by regulatory ncRNA (21); positive regulation of oxytocin production (1); zygotic genome activation (1); positive regulation of gene expression, epigenetic (60); negative regulation of mRNA catabolic process (93); positive regulation of protein maturation (27); positive regulation of miRNA processing (5); positive regulation of 3'-UTR-mediated mRNA stabilization (6)
Aspect: biological process
Further genes annotated only to more specific terms: 744
Evidence codes: HDA high-throughput direct assay; HMP high-throughput mutant phenotype; IBA biological aspect of ancestor; IDA direct assay; IEA electronic annotation; IEP expression pattern; IGI genetic interaction; IMP mutant phenotype; IPI physical interaction; ISS sequence or structural similarity; NAS non-traceable author statement; TAS traceable author statement

Genes annotated directly, continued:
- RIMS1: involved in, ISS (has input UniProtKB:Q4KUS2; occurs in hippocampal neuron)
- HDAC1: involved in, ISS (occurs in smooth muscle cell of the pulmonary artery; has input CDK4; part of cellular response to platelet-derived growth factor stimulus; part of positive regulation of smooth muscle cell proliferation)
- WNT3A: involved in, IDA (has input AXIN2) PMID:26687115
- NKX3-1: involved in, IDA (has input BAX) PMID:17486276; IDA (has input CASP3) PMID:20599703; IMP (has input NKX3-1) PMID:20716579
- WT1: involved in, IMP (has input DNMT3A; has input DNMT3L) PMID:23042785
- GAS6: involved in, IDA (has input AXL) PMID:19657094
- EZR: involved in, IGI with MYADM (has input ICAM1; occurs in endothelium) PMID:23264465; IEA
- ETS1 (ETS proto-oncogene 1, transcription factor): involved in, IMP (has input KDR; occurs in microvascular endothelial cell; has input MMP1; occurs in microvascular endothelial cell) PMID:21081489
- LGALS9: involved in, IDA PMID:16116184; IBA
- ZBTB7B: involved in, ISS; IBA
- TLR6: involved in, ISS (occurs in microglial cell; has input IL1B; part of cellular response to amyloid-beta); ISS (occurs in microglial cell; has input CCL5); ISS (occurs in macrophage; positively regulates leukocyte activation involved in inflammatory response; part of cellular response to low-density lipoprotein particle stimulus; has input IL1B); ISS (occurs in macrophage; positively regulates leukocyte activation involved in inflammatory response; part of cellular response to low-density lipoprotein particle stimulus; has input CXCL1; occurs in macrophage); 1 more
- TADA3: involved in, IMP PMID:20413580
- HOXA5: involved in, IDA (has input PGR) PMID:10875927
- MIR29A: involved in, IDA (has input MMP2) PMID:21573166
- ADTRP: involved in, IMP (has input TFPI) PMID:21868574; IMP (occurs in endothelial cell of vascular tree; has input MIA3; occurs in umbilical cord; occurs in endothelial cell of umbilical vein; has input MIA3) PMID:28341552
- EIF2AK3 (eukaryotic translation initiation factor 2 alpha kinase 3): involved in, IMP (has input HSPA5; happens during cellular response to glucose starvation; has input ATF4; happens during cellular response to glucose starvation) PMID:22915762
- ERVK-6: involved in, IMP PMID:10516058; IDA PMID:10557333; IDA PMID:10980608; IMP PMID:11000203; 2 more
- CNTF: acts upstream of or within, IDA PMID:24129709
- PGR: involved in, NAS (has input BCL2) PMID:22492871
- PDCL3: involved in, IMP PMID:26059764; IBA; IEA
- TWIST1: involved in, IMP PMID:17003487
- ATP13A2: involved in, IMP PMID:27278822
- STAT3: involved in, IDA (has input CCND1) PMID:23820254; IMP (has input RNAcentral:URS00003768C5_9606; part of vascular endothelial cell response to fluid shear stress; part of cellular response to low-density lipoprotein particle stimulus) PMID:24255059; IEA
- DDX3X: involved in, IDA PMID:10074132; NAS (has input CCNE1) PMID:22492871
- IL1B (interleukin 1 beta): acts upstream of, IDA (has input RNAcentral:URS000009262D_9606; occurs in aortic endothelial cell) PMID:25327529; IDA (has input RNAcentral:URS00001B341F_9606; occurs in aortic endothelial cell) PMID:25327529; IDA (has input SELE; occurs in aortic endothelial cell) PMID:25327529; IDA (has input VCAM1; occurs in aortic endothelial cell) PMID:25327529 | involved in, IDA (occurs in astrocyte; has input CLDN1) PMID:11090614; IDA (has input YTHDC2) PMID:21559518; IDA (occurs in mesenchymal stem cell; has input LGALS9) PMID:23817958; IDA (has input MMP3) PMID:26687115; 3 more
- RHOXF1: involved in, IMP PMID:28171660
- PARK7: involved in, TAS (has input SLC18A2) PMID:24252804; IEA
- MIR183: acts upstream of, IDA (has input MMP2) PMID:25152390; IDA (has input MMP3) PMID:25152390; IDA (has input MMP7) PMID:25152390
- HAND2 (heart and neural crest derivatives expressed 2): involved in, IMP (has input UCP3; occurs in heart; happens during cellular response to stress; has input RNAcentral:URS0000EF72CB_9606; occurs in heart) PMID:24161931
- MT3: involved in, IDA (has input UniProtKB:Q61221; occurs in endothelial cell; occurs in cerebral cortex) PMID:18295594
- MYOM1: involved in, IMP (occurs in myoblast; has input IGF1) PMID:25152160
- MIR520C (microRNA 520c): acts upstream of, IDA (has input CDH1; part of positive regulation of cell adhesion molecule production) PMID:29048659
- MIR206: acts upstream of or within, IDA (has input NR1H3; occurs in macrophage; part of positive regulation of cholesterol efflux) PMID:24603323
- OCLN: involved in, IMP (occurs in brain pericyte; has input SLC2A1; occurs in brain pericyte; has input SLC2A4; occurs in brain pericyte) PMID:28718701
- MIR146A: involved in, IDA (has input FGF2; occurs in endothelial cell of umbilical vein; has input FGFBP1; occurs in endothelial cell of umbilical vein) PMID:27121396; IDA (occurs in neural stem cell; has input TUBB3; part of regulation of stem cell differentiation) PMID:29384235
- PLCG2: acts upstream of, ISS (occurs in hepatocyte; has input FOS; part of positive regulation of cell cycle G1/S phase transition); ISS (occurs in hepatocyte; has input MYC; part of positive regulation of cell cycle G1/S phase transition); ISS (occurs in hepatocyte; has input JUN; part of positive regulation of cell cycle G1/S phase transition); ISS (occurs in hepatocyte; has input BCL2); 2 more | acts upstream of or within, IMP (occurs in mature microglial cell; has input APOC1; part of regulation of lipid metabolic process; part of cellular response to lipid) PMID:32514138; IMP (occurs in mature microglial cell; has input LIPA; part of regulation of lipid metabolic process; part of cellular response to lipid) PMID:32514138; IMP (occurs in mature microglial cell; has input FABP5; part of regulation of lipid metabolic process; part of cellular response to lipid) PMID:32514138 | involved in, IEA
- MAPK9: involved in, IMP PMID:18262097
- RAMP2: involved in, IDA (has input NOS3; has input VEGFA; has input CLDN5) PMID:18097473
- HMGN5: involved in, IMP PMID:20531280
- TYROBP: involved in, ISS (part of response to axon injury; occurs in microglial cell; part of microglial cell activation involved in immune response; has input CD68); ISS (part of response to axon injury; occurs in microglial cell; part of microglial cell activation involved in immune response; has input CD86); IEA
- DNAJA4: involved in, IMP (has input APOE) PMID:23142051
- HFE: involved in, ISS (has input BMPR1A); IEA
- SMAD3: involved in, IDA (has input FN1) PMID:21307346
- CTSH: involved in, IDA (has input MMP2; has input MMP3) PMID:21217776
- DNM3OS: involved in, IDA (has input COL3A1; occurs in prostate stromal cell; part of cellular response to transforming growth factor beta stimulus) PMID:31694982
- CALCR: involved in, IGI with RAMP3, IAPP (has input FOS) PMID:22500019
- SLC2A10: acts upstream of or within, IMP (occurs in vascular associated smooth muscle cell; has input DCN; part of positive regulation of proteoglycan biosynthetic process) PMID:16550171
- RHOXF2B: involved in, IMP PMID:28171660; IEA
- APP (amyloid beta precursor protein): involved in, IMP (has input AGER; occurs in cerebral cortex) PMID:15457210; IGI with UniProtKB:P22366, UniProtKB:Q9EPW9, UniProtKB:Q9QUK6 (has input IL1B; occurs in microglial cell) PMID:20037584; IGI with UniProtKB:Q80UF7, UniProtKB:Q9EPW9, UniProtKB:Q9QUK6 (has input CCL5; occurs in microglial cell) PMID:20037584; IGI with PSEN1 (has input IL10; occurs in brain; has input ARG1; occurs in brain) PMID:22198949; 12 more
- GSK3A: involved in, ISS (has input NR3C1); IEA
- RLN2: involved in, IDA PMID:11459784
- IL13: involved in, ISS (occurs in microglial cell; has input CD36; occurs in microglial cell; has input IDE); IEA
- MYLK2: involved in, IDA PMID:21556048
- IL33 (interleukin 33): acts upstream of or within, ISS (has input TNF; part of positive regulation of tumor necrosis factor production; causally upstream of positive regulation of tumor necrosis factor production; occurs in bone marrow macrophage); ISS (has input IL6; part of positive regulation of interleukin-6 production; causally upstream of positive regulation of interleukin-6 production; occurs in bone marrow macrophage); ISS (has input CD80; part of positive regulation of glycoprotein biosynthetic process; occurs in bone marrow macrophage); ISS (has input CD86; part of positive regulation of glycoprotein biosynthetic process; occurs in bone marrow macrophage); 1 more
- AR: involved in, IMP (has input FN1; has input EPB41L4B; has input Delta(1)-dihydrotestosterone) PMID:14521927; IDA (has input NWD1) PMID:24681825
- SMO: involved in, IMP (has input MMP9) PMID:21671467
- PKP1: involved in, IMP (has input PKP2; has input DSP; has input PKP3) PMID:25225333
- SLC38A2: involved in, IPI with DDIT3 PMID:22215663
- YAP1 (Yes1 associated transcriptional regulator): involved in, IMP PMID:29403552
- TLR9: involved in, IDA PMID:24409285
- ZC3H12A (zinc finger CCCH-type containing 12A): involved in, IDA (occurs in endothelial cell of umbilical vein; has input NOS2) PMID:22739135
- TNF: acts upstream of, IDA (has input RNAcentral:URS00001B341F_9606; occurs in aortic endothelial cell) PMID:25327529; IDA (has input RNAcentral:URS0000338542_9606; occurs in aortic endothelial cell) PMID:25327529; IDA (has input CCL5; occurs in mesenchymal stem cell; has input CCL2; occurs in mesenchymal stem cell; has input IL6) PMID:28159925; IDA (has input IL33; part of positive regulation of interleukin-33 production) PMID:31824476 | acts upstream of or within, IDA (has input CXCL8; part of positive regulation of interleukin-8 production; causally upstream of positive regulation of interleukin-8 production; occurs in keratinocyte) PMID:23608026; IDA (has input CXCL8; part of positive regulation of interleukin-8 production) PMID:31824476 | involved in, IDA (has input UniProtKB:P81534; occurs in keratinocyte; has input UniProtKB:P81534; occurs in tracheal epithelial cell) PMID:11085990; IMP (occurs in monocyte; has input ERBIN) PMID:16203728; IDA (has input YTHDC2) PMID:21559518; IDA (has input CCL2; occurs in endothelial cell of artery) PMID:22267480; 14 more
- ANK2: involved in, IGI with UniProtKB:Q8C8R3 (occurs in cardiac muscle cell) PMID:17242276
- ACTG2: involved in, ISS (has input UniProtKB:E1C3A6)
- MIR511: involved in, IDA (has input NR3C1) PMID:27334923
- TICAM1: involved in, ISS (occurs in microglial cell; has input CCL5); ISS (occurs in macrophage; positively regulates leukocyte activation involved in inflammatory response; part of cellular response to low-density lipoprotein particle stimulus; has input CCL5); IEA
- FCER2: involved in, IDA (has input NOS2; part of Fc-gamma receptor signaling pathway involved in phagocytosis) PMID:7544003
- MSN: involved in, IGI with MYADM (has input ICAM1; occurs in endothelium) PMID:23264465; IEA
- ITGAX: involved in, IMP (has input VEGFA; occurs in endothelial cell of umbilical vein; has input PIK3R1; occurs in endothelial cell of umbilical vein; has input AKT1) PMID:30873824; ISS; IEA
- ITGB8: involved in, IMP (occurs in mesenchymal stem cell of the bone marrow; has input ITGA5) PMID:24312400
- BMPR2 (bone morphogenetic protein receptor type 2): acts upstream of, IMP (has input RUNX2; occurs in mesenchymal stem cell of adipose tissue; part of osteoblast differentiation) PMID:22684006
- WNT5A: involved in, ISS (has input NFKBIA; occurs in cerebral cortex neuron; has input MAP3K14; occurs in cerebral cortex neuron); IEA
- C1QTNF1: involved in, IDA (has input CYP11B2; has input NR4A2; has input UniProtKB:P22829) PMID:18171693
- DNMT3B: involved in, IMP PMID:18413740
- WNT16: involved in, IMP PMID:16007226
- TCF23: acts upstream of or within, IMP PMID:24571987
- IGF1: involved in, IGI with IGF1R (occurs in neuron; has input NGFR; occurs in plasma membrane) PMID:22635104
- VSIR: involved in, IMP (has input MMP14) PMID:20666777
- FGFR4: involved in, IMP (has input FGFR4) PMID:19085950
- CLDN3: involved in, IMP (occurs in retinal pigment epithelial cell; has input BEST1; has input FRZB; occurs in retinal pigment epithelial cell; has input SFRP5) PMID:27593915
- HGS: involved in, IMP (has input HGS) PMID:18767904
- MIR20B: acts upstream of, IMP (has input MMP2; occurs in mesenchymal stem cell) PMID:21042576; IMP (has input RUNX2; occurs in mesenchymal stem cell) PMID:21042576
- BMP2: acts upstream of, IDA (has input APOE; occurs in smooth muscle cell of the pulmonary artery; part of cellular response to BMP stimulus) PMID:18382765; IMP (has input RUNX2; part of osteoblast differentiation; occurs in mesenchymal stem cell of adipose tissue; has input SP7; part of osteoblast differentiation) PMID:23399447; IMP (has input BGLAP; occurs in mesenchymal stem cell of the bone marrow; part of osteoblast differentiation) PMID:27860183; IMP (has input RUNX2; occurs in mesenchymal stem cell of the bone marrow; part of osteoblast differentiation) PMID:27860183; 1 more | involved in, IDA PMID:16243309; IGI with RNAcentral:URS0000574A2C_9606 (part of cellular response to hypoxia; occurs in respiratory system arteriole; occurs in smooth muscle cell; has input ID1; part of BMP signaling pathway) PMID:22450430; IDA (has input UniProtKB:Q8R138) PMID:22579779; IDA (has input RNAcentral:URS0000759B6D_9606; occurs in endothelial cell of umbilical vein) PMID:28124060; 2 more
- NAT8B: involved in, IMP PMID:19011241; IMP PMID:24556617
- MIR23A: acts upstream of, IGI with SMAD5 (part of positive regulation of Fas signaling pathway; occurs in granulosa cell; has input FAS; occurs in granulosa cell; part of positive regulation of Fas signaling pathway) PMID:26400397
- PTPN22: involved in, IMP (occurs in macrophage; has input IFNB1; part of positive regulation of toll-like receptor 3 signaling pathway; has input MX1; has input IFIT1) PMID:23871208; IMP (happens during cellular response to muramyl dipeptide; occurs in monocyte; has input NOD2; has input ICAM1; has input IFNG) PMID:23991106
- PPARG: acts upstream of or within, IDA (has input APOE; occurs in smooth muscle cell of the pulmonary artery; part of cellular response to BMP stimulus) PMID:18382765 | involved in, IGI with BMP2 (has input RNAcentral:URS00001597DC_9606; occurs in smooth muscle cell of the pulmonary artery; part of BMP signaling pathway) PMID:28467929; IGI with BMP2 (has input RNAcentral:URS00003BBF48_9606; occurs in smooth muscle cell of the pulmonary artery; part of BMP signaling pathway) PMID:28467929; IMP (has input MFN2; occurs in smooth muscle cell of the pulmonary artery) PMID:29182484; IMP (has input VDAC1; occurs in smooth muscle cell of the pulmonary artery) PMID:29182484; 2 more
- ATF2: involved in, IMP (has input TGFB2; occurs in blood vessel endothelial cell) PMID:28977001
- NTS: acts upstream of, IDA (has input RNAcentral:URS0000338542_9606) PMID:21806946
- MIR212: involved in, IDA (has input NRG1; occurs in blood vessel endothelial cell) PMID:25217442
- SLC24A3: acts upstream of or within, ISS (has input S100G; occurs in male organism; occurs in duodenum); ISS (has input PTH1R; occurs in male organism; occurs in kidney); ISS (has input TRPV6; occurs in male organism; occurs in duodenum)
- RELA: involved in, IMP (has input CCL2; occurs in mesenchymal stem cell; part of tumor necrosis factor-mediated signaling pathway; has input IL6; occurs in mesenchymal stem cell) PMID:28159925
- AFDN: involved in, IMP (has input CADM4; occurs in endothelial cell) PMID:25893857
- PID1: involved in, IMP (has input UniProtKB:Q811U4) PMID:20165904
- UBR5: acts upstream of or within, IDA PMID:18076571
- NFE2L2: involved in, IMP PMID:27155659; IEA
- TLR3: involved in, IMP (occurs in mesenchymal stem cell; has input LGALS9) PMID:23817958; IMP (has input LGALS9; occurs in dendritic cell, human) PMID:25754930
- BRDT: acts upstream of or within positive effect, ISS
- STOX1 (storkhead box 1): involved in, IMP (has input CCNA2; has input CCNB1; has input CCNE1) PMID:22253775
- PPM1F: involved in, IMP (has input ITGB1; has input ARHGDIA) PMID:20016286
- MIR182: involved in, IDA (has input SREBF1; occurs in nucleus; has input SREBF2; occurs in nucleus) PMID:23823476
- FUBP3: involved in, IDA (has input MYC; occurs in kidney) PMID:19087307
- PIK3CD: involved in, IMP PMID:22079609; IEA
- FUBP1: involved in, IDA (has input MYC; occurs in kidney) PMID:19087307
- MLLT6: involved in, IDA (has regulation target SCNN1A; has regulation target SCNN1B; has regulation target SCNN1G) PMID:19864429
- RAB27A: involved in, IMP (has input RAB27B) PMID:23092844
- NTRK3: involved in, IDA PMID:23027130
- HSPA1A: involved in, IMP (has input KCNH2) PMID:25281747
- MIR33B (microRNA 33b): involved in, IMP (has input NCOA1; occurs in liver) PMID:24931346
- LAMTOR5: acts upstream of, IGI with RELA (has input CXCL8; part of positive regulation of interleukin-8 production) PMID:21343296
- CITED2: involved in, IDA PMID:15051727
- PIK3R3: involved in, IMP (occurs in umbilical cord; occurs in endothelial cell of vascular tree; has input MIA3; occurs in endothelial cell of umbilical vein; has input MIA3) PMID:28341552
- SFRP4: involved in, IDA PMID:18938133
- MIR17: acts upstream of, IMP (has input LPL; occurs in mesenchymal stem cell of adipose tissue; part of positive regulation of fat cell differentiation) PMID:23399447; IMP (has input FABP4; occurs in mesenchymal stem cell of adipose tissue; part of positive regulation of fat cell differentiation) PMID:23399447; IMP (has input PPARG; occurs in mesenchymal stem cell of adipose tissue; part of positive regulation of fat cell differentiation) PMID:23399447; IMP (has input CEBPA; occurs in mesenchymal stem cell of adipose tissue; part of positive regulation of fat cell differentiation) PMID:23399447
- TGFB1: acts upstream of, NAS (has input VIM; has output VIM; part of epithelial to mesenchymal transition; has input SNAI1; has output SNAI1) PMID:26451614; NAS (has input FGFR1; has output FGFR1; part of epithelial to mesenchymal transition) PMID:26451614 | involved in, IDA PMID:18625725; IDA PMID:18832382; IDA (occurs in microglial cell; has input IDE) PMID:18941241; IDA (has input COL1A1) PMID:19913496; 21 more
- ERCC6: involved in, HMP (has input IFIH1; has input RIGI; has input BST2; has input STAT1; has input STAT2) PMID:22483866; IMP (has input STAT1) PMID:22483866
- EPB41L4B: involved in, IMP (occurs in keratinocyte; has input WASL) PMID:23664528
- HIF1A (hypoxia inducible factor 1 subunit alpha): involved in, IDA (occurs in cardiac myoblast; has input UniProtKB:P04764) PMID:15459207; IMP (has input VMP1; occurs in vascular associated smooth muscle cell; occurs in femoral artery) PMID:21817107; IMP (has input RNAcentral:URS00005FDE16_9606; part of cellular response to hypoxia; occurs in smooth muscle cell of the pulmonary artery) PMID:22886504; IEA
- DGKQ: involved in, IMP (has input LDLR) PMID:24369117; IMP (has input CYP17A1) PMID:24369117; IMP (has input CYP11A1) PMID:24369117; IMP (has input HSD3B2) PMID:24369117; 3 more
- OVOL2: involved in, ISS (has input SMAD7); IEA
- ROCK2: involved in, ISS (has input ACTA2; occurs in fibroblast of cardiac tissue; part of regulation of angiotensin-activated signaling pathway; has input FGF2; occurs in fibroblast of cardiac tissue); ISS (has input ACTA2; occurs in fibroblast of cardiac tissue; part of response to transforming growth factor beta; has input FGF2; occurs in fibroblast of cardiac tissue)
- MYC: involved in, IDA (occurs in cardiac myoblast; has input UniProtKB:P04764; happens during cellular response to hypoxia) PMID:15459207; IGI with UniProtKB:Q01986 (occurs in cardiac myoblast; has input UniProtKB:P04764; happens during cellular response to hypoxia) PMID:15459207
- NKX2-1: involved in, IDA (has input SFTPB) PMID:16960125
- TLE1: involved in, IMP (has input BCL2) PMID:15006356
- ERP29 (endoplasmic reticulum protein 29): involved in, IDA (has input DNAJC3; has input EIF2AK3; has input HSPA5) PMID:22064321
- RGCC: involved in, IDA (has input FN1) PMID:21307346
- MIR144: acts upstream of or within, IDA (has input CTNNB1; part of negative regulation of epithelial to mesenchymal transition) PMID:27785072; IDA (part of positive regulation of cell adhesion molecule production; has input CDH1; part of negative regulation of epithelial to mesenchymal transition) PMID:27785072
- SOX9 (SRY-box transcription factor 9): involved in, IDA (has input NWD1) PMID:24681825; IEA
- RDX: involved in, IGI with MYADM (has input ICAM1; occurs in endothelium) PMID:23264465; IEA

Genes annotated directly: involved in, IEA (72):
AGO3, ARRB2, ATF3, BCL11A, BCL3, BLNK, CALR, CAV1, CDK1, CEBPA, CEBPB, CYP26B1, DROSHA, FOXC1, FTX, GATA4, GDF2, GDF7, GRIA1, HES1, HMGB2, HNF1A, HNRNPD, Homo sapiens (human) ncRNA, Homo sapiens (human) non-protein coding FTX:34,
Homo sapiens (human) non-protein coding FTX:47, Homo sapiens (human) non-protein coding FTX:48, HSF1, ID1, ID3, IKBKG, IL34, IRX1, ITGB3, JPX, KAT6A, KMT2A, LCN2, LDLR, MAFG, MDM2, MEF2A, MMP12, MYOCD, NCRUPAR, NFATC2, NKX2-5, NR1H2, PABPC1L, PABPC4L,
PAWR, PKD2, PLAG1, PPARD, PRKD1, PTGFR, PTH, RAD21, RARA, SH3PXD2B, SLC6A4, SOX10, SPI1, SRSF1, TGFB2, TP53INP1, TRAF2, TRIM6, TRPV4, UCN, VIM, ZEB2-AS1

Genes annotated directly: involved in, IBA (6):
- PDE2A (phosphodiesterase 2A)
- LGALS9C (galectin 9C)
- FER1L6 (fer-1 like family member 6)
- MED26 (mediator complex subunit 26)
- LGALS9B (galectin 9B)
- MED23 (mediator complex subunit 23)

Genes annotated directly: involved in, ISS (9):
- REST (RE1 silencing transcription factor)
- SLC11A1 (solute carrier family 11 member 1)
- POU3F3 (POU class 3 homeobox 3)
- MUSK (muscle associated receptor tyrosine kinase)
- TFAP2A (transcription factor AP-2 alpha)
- SRPK2 (SRSF protein kinase 2)
- OSR2 (odd-skipped related transciption factor 2)
- DTNBP1 (dystrobrevin binding protein 1)
- OLFM1 (olfactomedin 1)

Genes annotated directly: involved in, ISS; IEA (11):
AVPR2, CITED1, DHX36, FOXD1, HPN, ID2, NTRK2, OSR1, POU3F1, POU4F1, TMEM119

Shown not to apply (1):
- ZNF683 : involved in, IDA PMID:26179882

Complexes and other annotated entities (92):
- Amylin receptor 3 complex: involved in, IGI with ComplexPortal:CPX-1134 (has input FOS) PMID:22500019
- Amyloid-beta protein 40/42 oligomeric complex: involved in, IGI with DKK1 (occurs in cerebral cortex neuron; has input NAB2; occurs in cerebral cortex neuron; has input KLF10; occurs in cerebral cortex neuron) PMID:23164821; TAS (has input DKK1; occurs in neuron; negatively regulates canonical Wnt signaling pathway) PMID:23164821; IGI with UniProtKB:Q99NH8 (occurs in microglial cell; has input IL6; occurs in microglial cell; has input CCL3) PMID:29518356
- Amyloid-beta protein 42 oligomeric complex: involved in, IDA (has input FZD5; occurs in cerebral cortex neuron; has input WNT5A; occurs in cerebral cortex neuron) PMID:21857966; IGI with RAMP3, APP (has input FOS) PMID:22500019; IGI with IGF1, IGF1R (occurs in neuron; has input NGFR; occurs in plasma membrane) PMID:22635104; IGI with UniProtKB:A6I0Z0 (occurs in cerebral cortex neuron; has input NAB2; occurs in cerebral cortex neuron; has input KLF10; occurs in cerebral cortex neuron) PMID:23164821; 8 more
- ATOH7 (atonal bHLH transcription factor 7): involved in, IEA
- FTX transcript, XIST regulator: involved in, IEA
- Hsa-Mir-147-v1_3p (mature (guide)): involved in, IDA (occurs in neural stem cell; has input TUBB3; part of regulation of stem cell differentiation) PMID:29384235
- hsa-miR-155-5p: involved in, IDA (occurs in microglial cell; has input PTPRC) PMID:24885259; IMP (has input MMP3; part of interleukin-1-mediated signaling pathway; occurs in astrocyte) PMID:30031401
- hsa-miR-23b-3p: involved in, IGI with RNAcentral:URS00002E177F_9606, RNAcentral:URS0000614A9B_9606 (has input CDK2) PMID:28111633
- HSALNT0040796: involved in, IEA
- HSALNT0040798: involved in, IEA
- HSALNT0040809: involved in, IEA
- HSALNT0040811: involved in, IEA
- HSALNT0040812: involved in, IEA
- HSALNT0040813: involved in, IEA
- HSALNT0040814: involved in, IEA
- HSALNT0040818: involved in, IEA
- HSALNT0283694: involved in, IEA
- HSALNT0283716: involved in, IEA
- HSALNT0283717: involved in, IEA
- HSALNT0283718: involved in, IEA
- HSALNT0283721: involved in, IEA
- HSALNT0283722: involved in, IEA
- HSALNT0283735: involved in, IEA
- HSALNT0283736: involved in, IEA
- HSALNT0283737: involved in, IEA
- HSALNT0283738: involved in, IEA
- HSALNT0283739: involved in, IEA
- HSALNT0283750: involved in, IEA
- HSALNT0306171: involved in, IEA
- HSALNT0306173: involved in, IEA
- HSALNT0306181: involved in, IEA
- HSALNT0306182: involved in, IEA
- HSALNT0306183: involved in, IEA
- HSALNT0306184: involved in, IEA
- HSALNT0306185: involved in, IEA
- HSALNT0306186: involved in, IEA
- HSALNT0306190: involved in, IEA
- HSALNT0407924: involved in, IEA
- HSALNT0407941: involved in, IEA
- HSALNT0407953: involved in, IEA
- HSALNT0407955: involved in, IEA
- HSALNT0407982: involved in, IEA
- HSALNT0408008: involved in, IEA
- HSALNT0408025: involved in, IEA
- HSALNT0408026: involved in, IEA
- HSALNT0408028: involved in, IEA
- HSALNT0408045: involved in, IEA
- HSALNT0408054: involved in, IEA
- HSALNT0408056: involved in, IEA
- HSALNT0408069: involved in, IEA
- HSALNT0408070: involved in, IEA
- HSALNT0408071: involved in, IEA
- HSALNT0408072: involved in, IEA
- HSALNT0408073: involved in, IEA
- HSALNT0408074: involved in, IEA
- HSALNT0408075: involved in, IEA
- HSALNT0408076: involved in, IEA
- HSALNT0408077: involved in, IEA
- HSALNT0408084: involved in, IEA
- HSALNT0408085: involved in, IEA
- HSALNT0408090: involved in, IEA
- HSALNT0408091: involved in, IEA
- JPX transcript, XIST activator: involved in, IEA
- LHRI_LNC1650.3: involved in, IEA
- lncAB626.1: involved in, IEA
- non-coding RNA: involved in, IEA
- PREDICTED lncRNA (TCONS_00151642): involved in, IEA
- PREDICTED lncRNA (TCONS_00151643): involved in, IEA
- PREDICTED lncRNA (TCONS_00151644): involved in, IEA
- PREDICTED lncRNA (TCONS_00151645): involved in, IEA
- PREDICTED lncRNA (TCONS_00151646): involved in, IEA
- PREDICTED lncRNA (TCONS_00151647): involved in, IEA
- PREDICTED lncRNA (TCONS_00151656): involved in, IEA
- PREDICTED lncRNA (TCONS_00151657): involved in, IEA
- PREDICTED lncRNA (TCONS_00271148): involved in, IEA
- PREDICTED lncRNA (TCONS_00275358): involved in, IEA
- PREDICTED lncRNA (TCONS_00275361): involved in, IEA
- PREDICTED lncRNA (TCONS_00275382): involved in, IEA
- PREDICTED lncRNA (TCONS_00275383): involved in, IEA
- PREDICTED lncRNA (TCONS_00275384): involved in, IEA
- sRNA (ENSG00000273537.1): involved in, IEA
- sRNA (ENSG00000273974.1): involved in, IEA
- sRNA (ENSG00000274430.1): involved in, IEA
- sRNA (ENSG00000275254.1): involved in, IEA
- sRNA (ENSG00000275372.1): involved in, IEA
- sRNA (ENSG00000275625.1): involved in, IEA
- sRNA (ENSG00000276784.1): involved in, IEA
- sRNA (ENSG00000277188.1): involved in, IEA
- sRNA (ENSG00000277444.1): involved in, IEA
- sRNA (ENSG00000277922.1): involved in, IEA
- sRNA (ENSG00000278237.1): involved in, IEA
- sRNA (ENSG00000278421.1): involved in, IEA
